Disease: Hyaloideoretinal Degeneration of Wagner
Species: Homo sapiens
Database: Rat Genome Database disease ontology annotations
Identifier: DOID:9005830
Synonyms: Erosive vitreoretinopathy; ERVR; VCAN-related Vitreoretinopathy; Wagner Disease; Wagner Syndrome; Wagner Syndrome 1
Parent terms: is a retinal degeneration
Evidence codes: EXP inferred from experiment; IAGP association of genotype and phenotype

Genes annotated directly (2):
- VCAN (versican): EXP from CTD; IAGP from ClinVar; IAGP from OMIM; 3 more
- COL2A1 (collagen type II alpha 1 chain): EXP from CTD PMID:11812423; IAGP PMID:11812423; IAGP PMID:8317498
